# Microvillar actin bundle

Organism: Homo sapiens
Source: Enrichr library Jensen COMPARTMENTS
Set type: proteins located in a subcellular compartment
Resource: http://compartments.jensenlab.org/

Genes (10):
- ARPC1A (actin related protein 2/3 complex subunit 1A)
- BBS2 (Bardet-Biedl syndrome 2)
- CALM1 (calmodulin 1)
- CALM2 (calmodulin 2)
- CDHR2 (cadherin related family member 2)
- EPB41 (erythrocyte membrane protein band 4.1)
- ESPN (espin)
- FSCN1 (fascin actin-bundling protein 1)
- MYO1A (myosin IA)
- PLS1 (plastin 1)
